NFKBIZ (Homo sapiens): relations recorded in curated interaction databases

NFKBIZ interacts with DDX39A (BioGRID) [PMID 32393512]; EIF4E (BioGRID) [PMID 29471506]; ERP29 (IntAct/BioGRID) [PMID 30021884]; EZH2 (BioGRID) [PMID 27634302]; IL6 (IntAct) [PMID 26226212]; NFKB1 (BioGRID/HPRD) [PMID 11356851, 21988832]; NFKB2 (IntAct/BioGRID) [PMID 20211142]; RBM3 (BioGRID) [PMID 26472337]; RIGI (BioGRID) [PMID 32513696]; STAT3 (BioGRID) [PMID 19595668, 21988832]; SUZ12 (BioGRID) [PMID 27634302]; ZC3H12A (BioGRID) [PMID 29471506].